Organism: Homo sapiens
Source: DisGeNET, curated associations
Class: Congenital Abnormality

Associated genes (5):
- AKR1C1 (aldo-keto reductase family 1 member C1): score 0.30; CTD; 1 papers
- AKR1C2 (aldo-keto reductase family 1 member C2): score 0.30; CTD; 1 papers
- HSD17B3 (hydroxysteroid 17-beta dehydrogenase 3): score 0.30; CTD; 1 papers
- LHCGR (luteinizing hormone/choriogonadotropin receptor): score 0.30; CTD; 1 papers
- AKR1C3 (aldo-keto reductase family 1 member C3): score 0.30; CTD; 1 papers

Disease: Intersex Conditions
UMLS: C2930618
